Pathway: Acrivastine H1-Antihistamine Action
Species: Mus musculus
Database: PathWhiz, Enrichment Map gene sets
Identifier: PW060826
Note: members projected from human orthologs

Genes (8):
Gnaq, Gnb1, Gng2, Hrh1, Itpr1, Nfkb1, Plcb1, Prkcb
